Organism: Rattus norvegicus
Source: miEAA, GO Annotations indirect mature

microRNAs (11):
- rno-miR-181a-5p
- rno-miR-34a-5p
- rno-miR-30a-5p
- rno-miR-30c-5p
- rno-miR-363-3p
- rno-miR-433-3p
- rno-miR-27a-3p
- rno-miR-19b-3p
- rno-miR-1-3p
- rno-miR-30b-5p
- rno-miR-206-3p

microRNA set: DNA-binding transcription activator activity (GO:0001216)
